Organism: Homo sapiens
Source: miEAA, NPInter mature

microRNAs (92):
hsa-miR-584-5p, hsa-miR-7-2-3p, hsa-miR-548c-3p, hsa-miR-302c-3p, hsa-miR-30a-3p, hsa-miR-1250-5p, hsa-miR-3130-3p, hsa-miR-892a, hsa-miR-549a-3p, hsa-miR-1912-3p, hsa-miR-340-3p, hsa-miR-495-3p, hsa-miR-548k, hsa-miR-1915-3p, hsa-miR-488-3p, hsa-miR-190b-5p, hsa-miR-4676-3p, hsa-miR-194-5p, hsa-miR-875-3p, hsa-miR-1253, hsa-miR-4275, hsa-miR-3182, hsa-miR-142-3p, hsa-miR-1283, hsa-miR-218-2-3p,
hsa-miR-30d-3p, hsa-miR-3123, hsa-miR-4257, hsa-miR-1261, hsa-miR-573, hsa-miR-1208, hsa-miR-3133, hsa-miR-892c-3p, hsa-miR-802, hsa-miR-449b-3p, hsa-miR-559, hsa-miR-1303, hsa-miR-187-3p, hsa-miR-3163, hsa-miR-379-3p, hsa-miR-411-3p, hsa-miR-1287-5p, hsa-miR-32-3p, hsa-miR-548n, hsa-miR-548w, hsa-miR-449a, hsa-miR-494-3p, hsa-miR-657, hsa-miR-30e-3p, hsa-miR-193b-3p,
hsa-miR-374a-3p, hsa-miR-7-1-3p, hsa-miR-548d-3p, hsa-miR-3065-3p, hsa-miR-210-3p, hsa-miR-502-3p, hsa-miR-2115-3p, hsa-miR-509-3p, hsa-miR-299-3p, hsa-miR-4278, hsa-miR-3152-3p, hsa-miR-548h-5p, hsa-miR-570-3p, hsa-miR-548l, hsa-miR-579-3p, hsa-miR-3134, hsa-miR-190a-5p, hsa-miR-514a-3p, hsa-miR-548i, hsa-miR-224-3p, hsa-miR-490-3p, hsa-miR-374b-3p, hsa-miR-124-3p, hsa-miR-1246, hsa-miR-449c-3p,
hsa-miR-493-3p, hsa-miR-548b-3p, hsa-miR-3170, hsa-miR-501-3p, hsa-miR-497-3p, hsa-miR-3159, hsa-miR-548a-5p, hsa-miR-323b-3p, hsa-miR-3115, hsa-miR-4253, hsa-miR-4304, hsa-miR-452-3p, hsa-miR-135b-3p, hsa-miR-548j-5p, hsa-miR-3185, hsa-miR-376c-3p, hsa-miR-146a-3p

microRNA set: CHN1
